Organism: Bos taurus
Source: Gene Ontology annotations
Aspect: molecular function
Further genes annotated only to more specific terms: 329
Evidence codes: IEA electronic annotation

Genes annotated directly (2):
- FBP2 (fructose-bisphosphatase 2): enables, IEA
- FBP1 (fructose-bisphosphatase 1): enables, IEA

GO term: phosphoric ester hydrolase activity
Catalysis of the reaction: RPO-R' + H2O = RPOOH + R'H. This reaction is the hydrolysis of any phosphoric ester bond, any ester formed from orthophosphoric acid, O=P(OH)3.
Identifier: GO:0042578
Parent terms: is a hydrolase activity, acting on ester bonds
Child terms with annotated genes: phosphoric diester hydrolase activity (78); phosphatase activity (252); triphosphoric monoester hydrolase activity (1); diphosphoric monoester hydrolase activity (1)
